vitamin D receptor signaling pathway
Canis lupus familiaris, Gene Ontology annotations

A nuclear receptor-mediated signaling pathway initiated by vitamin D binding to an intracellular receptor of the nuclear receptor protein family, and ending with regulation of a downstream cellular process, e.g. transcription.

Identifier: GO:0070561
Synonyms: intracellular vitamin D receptor signaling pathway; nuclear receptor-mediated vitamin D signaling pathway; VDR signaling pathway; vitamin D receptor signalling pathway
Parent terms: is a hormone-mediated signaling pathway; is a nuclear receptor-mediated signaling pathway; part of cellular response to vitamin D
Aspect: biological process
Evidence codes: IEA electronic annotation

Genes annotated directly (1):
- VDR (vitamin D receptor): involved in, IEA
